Organism: Homo sapiens
Source: Probes & Drugs

Targets (19):
- AMPC: biochemical pActivity 4.3
- BLM (BLM RecQ like helicase): biochemical pActivity 8.15
- CYP19A1 (cytochrome P450 family 19 subfamily A member 1): biochemical pActivity 4.7
- CYP1A1 (cytochrome P450 family 1 subfamily A member 1): biochemical pActivity 4.06
- CYP1B1 (cytochrome P450 family 1 subfamily B member 1): biochemical pActivity 4.44
- GAA (alpha glucosidase): biochemical pActivity 4.4
- GMNN (geminin DNA replication inhibitor): biochemical pActivity 5.5
- GPER1 (G protein-coupled estrogen receptor 1): agonist; biochemical pActivity 8.0
- HIF1A (hypoxia inducible factor 1 subunit alpha): modulator
- KMT2A (lysine methyltransferase 2A): biochemical pActivity 5.6
- LMNA (lamin A/C): biochemical pActivity 5.05
- MAPT (microtubule associated protein tau): biochemical pActivity 4.85
- MEN1 (menin 1): biochemical pActivity 5.6
- MTOR (mechanistic target of rapamycin kinase): cellular pActivity 5.28
- NFO: biochemical pActivity 4.3
- PMP22 (peripheral myelin protein 22): biochemical pActivity 5.57
- SHBG (sex hormone binding globulin): biochemical pActivity 9.08
- TUBA1A (tubulin alpha 1a): biochemical pActivity 5.66
- TUBB2B (tubulin beta 2B class IIb): biochemical pActivity 5.41

Compound: NSC-659853
